Organism: Homo sapiens
Source: Harmonizome dataset CTD Gene-Chemical Interactions
Set type: chemical
Association: gene-chemical associations by manual literature curation
Measurement: association by literature curation

Genes (14):
- AR (androgen receptor)
- CYP2C9 (cytochrome P450 family 2 subfamily C member 9)
- CYP3A4 (cytochrome P450 family 3 subfamily A member 4)
- ESR1 (estrogen receptor 1)
- ESR2 (estrogen receptor 2)
- MED1 (mediator complex subunit 1)
- NCOA1 (nuclear receptor coactivator 1)
- NR1I2 (nuclear receptor subfamily 1 group I member 2)
- PGR (progesterone receptor)
- PPARA (peroxisome proliferator activated receptor alpha)
- PPARG (peroxisome proliferator activated receptor gamma)
- RXRA (retinoid X receptor alpha)
- RXRB (retinoid X receptor beta)
- RXRG (retinoid X receptor gamma)

Set: phthalic acid
A benzenedicarboxylic acid cosisting of two carboxy groups at ortho positions. (Chemical Entities of Biological Interest Ontology, CHEBI_29069)
Link: http://ctdbase.org/detail.go?type=chem&acc=C032279
